Organism: Mus musculus
Source: miEAA, GO Annotations mature

microRNAs (1):
mmu-miR-15b-5p

microRNA set: cardiac muscle hypertrophy (GO:0003300)
